Set: positive regulation of epidermis development
Species: Homo sapiens
Database: Harmonizome dataset GO Biological Process Annotations 2025
Description: Any process that activates or increases the frequency, rate or extent of epidermis development. (Gene Ontology, GO_0045684)
Link: http://amigo.geneontology.org/amigo/term/GO:0045684
Set type: biological process
Association: gene-biological process associations from curated gene annotations
Measurement: association by literature curation

Genes (10):
BMP4, ELAPOR2, IL20, KDF1, KRT10, KRT2, REXO2, SFRP4, SULT2B1, TMEM79
